endothelial cell morphogenesis (GO:0001886)
Homo sapiens, miEAA, GO Annotations indirect mature

microRNAs (60):
hsa-miR-1-3p, hsa-miR-1-5p, hsa-miR-101-3p, hsa-miR-1236-3p, hsa-miR-1257, hsa-miR-1262, hsa-miR-1303, hsa-miR-130a-3p, hsa-miR-133b, hsa-miR-137-3p, hsa-miR-139-5p, hsa-miR-144-3p, hsa-miR-144-5p, hsa-miR-148a-3p, hsa-miR-198, hsa-miR-199a-3p, hsa-miR-206, hsa-miR-218-5p, hsa-miR-2276-5p, hsa-miR-23b-3p, hsa-miR-27a-3p, hsa-miR-27b-3p, hsa-miR-30a-5p, hsa-miR-31-5p, hsa-miR-3183,
hsa-miR-320a-3p, hsa-miR-340-5p, hsa-miR-34a-3p, hsa-miR-34a-5p, hsa-miR-34b-3p, hsa-miR-34b-5p, hsa-miR-34c-5p, hsa-miR-409-3p, hsa-miR-410-3p, hsa-miR-425-5p, hsa-miR-433-3p, hsa-miR-4469, hsa-miR-449a, hsa-miR-449b-5p, hsa-miR-449c-5p, hsa-miR-4506, hsa-miR-4667-3p, hsa-miR-4701-3p, hsa-miR-4723-3p, hsa-miR-489-3p, hsa-miR-5193, hsa-miR-5195-5p, hsa-miR-545-5p, hsa-miR-562, hsa-miR-642a-5p,
hsa-miR-6515-3p, hsa-miR-6736-5p, hsa-miR-6749-3p, hsa-miR-6769b-3p, hsa-miR-6780a-3p, hsa-miR-6881-3p, hsa-miR-6887-3p, hsa-miR-7111-3p, hsa-miR-7515, hsa-miR-802
